Gene set: PCB 180
Species: Homo sapiens
Database: Harmonizome dataset CTD Gene-Chemical Interactions
Link: http://ctdbase.org/detail.go?type=chem&acc=C410127
Set type: chemical
Association: gene-chemical associations by manual literature curation
Measurement: association by literature curation

Genes (34):
- NOTCH1 (notch receptor 1)
- MAPK3 (mitogen-activated protein kinase 3)
- STAT3 (signal transducer and activator of transcription 3)
- GABRA1 (gamma-aminobutyric acid type A receptor subunit alpha1)
- MAPK1 (mitogen-activated protein kinase 1)
- UGT1A6 (UDP glucuronosyltransferase family 1 member A6)
- GRIN2C (glutamate ionotropic receptor NMDA type subunit 2C)
- UGT1A1 (UDP glucuronosyltransferase family 1 member A1)
- NR1I2 (nuclear receptor subfamily 1 group I member 2)
- ATM (ATM serine/threonine kinase)
- SRD5A2 (steroid 5 alpha-reductase 2)
- BAX (BCL2 associated X, apoptosis regulator)
- SRD5A1 (steroid 5 alpha-reductase 1)
- SCN1A (sodium voltage-gated channel alpha subunit 1)
- AHR (aryl hydrocarbon receptor)
- KCNMA1 (potassium calcium-activated channel subfamily M alpha 1)
- GABRG2 (gamma-aminobutyric acid type A receptor subunit gamma2)
- PTPN1 (protein tyrosine phosphatase non-receptor type 1)
- CYP1A2 (cytochrome P450 family 1 subfamily A member 2)
- NPY4R (neuropeptide Y receptor Y4)
- TTR (transthyretin)
- SOCS3 (suppressor of cytokine signaling 3)
- GRIN1 (glutamate ionotropic receptor NMDA type subunit 1)
- KISS1 (KiSS-1 metastasis suppressor)
- AR (androgen receptor)
- BRCA2 (BRCA2 DNA repair associated)
- BCL2 (BCL2 apoptosis regulator)
- GABRB2 (gamma-aminobutyric acid type A receptor subunit beta2)
- CASP3 (caspase 3)
- NR3C1 (nuclear receptor subfamily 3 group C member 1)
- NR1I3 (nuclear receptor subfamily 1 group I member 3)
- IGF1 (insulin like growth factor 1)
- TP53 (tumor protein p53)
- FOS (Fos proto-oncogene, AP-1 transcription factor subunit)
